Organism: Homo sapiens
Source: DGIdb

Targets (4):
- EGLN1 (egl-9 family hypoxia inducible factor 1): DTC
- KDM4A (lysine demethylase 4A): DTC
- KDM4C (lysine demethylase 4C): DTC
- KDM4D (lysine demethylase 4D): DTC

Compound: N-OXALYLGLYCINE
